Organism: Homo sapiens
Source: Enrichr library Elsevier Pathway Collection
Set type: genes taking part in a curated pathway
Resource: http://www.transgene.ru/disease-pathways/

Genes (19):
SLC4A2, CA2, CTSK, TRAF6, TCIRG1, FERMT3, IKBKB, TNFRSF11A, MAP3K7, IKBKG, VTN, ACP5, NFKBIA, NFATC1, OSTM1, CLCN7, ITGB3, TNFSF11, PLEKHM1

Gene list: Osteoclasts Function in Osteopetrosis
